Organism: Homo sapiens
Source: DSigDB
Evidence: PubChem bioassay activity

Targets (6):
- AR (androgen receptor): Ratio Potency (uM) 0.0393847 uM; Potency 0.0477 uM; Ratio Potency (uM) 0.0756242 uM; Potency 0.1188 uM
- CYP19A1 (cytochrome P450 family 19 subfamily A member 1)
- ESR1 (estrogen receptor 1): Potency 0.0007 uM; Potency 0.0047 uM; Ratio Potency (uM) 0.00815772 uM; Potency 0.0085 uM
- NFE2L2 (NFE2 like bZIP transcription factor 2): Potency 26.6011 uM; Ratio Potency (uM) 28.7233 uM
- NR3C1 (nuclear receptor subfamily 3 group C member 1): Potency 9.5205 uM
- TDP1 (tyrosyl-DNA phosphodiesterase 1): Potency 14.9631 uM

Compound: ETHYNODIOL DIACETATE
